abnormal response to stress-induced hyperthermia
Mus musculus, Mouse Genome Informatics, Mammalian Phenotype annotations of single-gene genotypes

any anomaly in the expected increase in core body termperature in response to stress or anticipatory anxiety

Identifier: MP:0010165
Synonyms: abnormal SIH response
Parent terms: is a abnormal emotion/affect behavior; is a abnormal adaptive thermogenesis
Child terms with annotated genes: increased response to stress-induced hyperthermia (6); decreased response to stress-induced hyperthermia (5)

Genes whose perturbation gives this phenotype (1):
- Chd7 (chromodomain helicase DNA binding protein 7): Chd7<Whi>/Chd7<+> PMID:36232804; Chd7<tm2a(EUCOMM)Wtsi>/Chd7<+> PMID:36232804

Further genes annotated to more specific terms (11):
- B4galt5 (UDP-Gal:betaGlcNAc beta 1,4-galactosyltransferase, polypeptide 5)
- Dlg4 (discs large MAGUK scaffold protein 4)
- Drd1 (dopamine receptor D1)
- Drd2 (dopamine receptor D2)
- Emc7 (ER membrane protein complex subunit 7)
- Gpr158 (G protein-coupled receptor 158)
- Gtf2ird1 (general transcription factor II I repeat domain-containing 1)
- Hsd17b14 (hydroxysteroid (17-beta) dehydrogenase 14)
- Mchr1 (melanin-concentrating hormone receptor 1)
- Socs7 (suppressor of cytokine signaling 7)
- Ulk2 (unc-51 like kinase 2)
